# NCOR1 (nuclear receptor corepressor 1) (part 6 of 7)

Organism: Homo sapiens
Source: GTRD 20.06
Method: at least one ChIP-seq meta-cluster of the factor in the promoter, -1000 to +100 bp from the transcription start site

Bound genes, continued:
PCSK4, PCSK5, PCSK6, PCSK6-AS1, PCSK7, PCSK9, PCTP, PCYOX1, PCYOX1L, PCYT1A, PCYT1B, PDAP1, PDCD10, PDCD11, PDCD2, PDCD2L, PDCD4, PDCD5, PDCD6, PDCD6IP, PDCD7, PDCL, PDCL3, PDE11A, PDE1A,
PDE1B, PDE2A, PDE2A-AS1, PDE3B, PDE4A, PDE4C, PDE4D, PDE4D-AS1, PDE5A, PDE6D, PDE6G, PDE7A, PDE7B, PDE8A, PDE8B, PDE9A, PDF, PDGFB, PDGFC, PDGFD, PDGFRA, PDGFRB, PDHA1, PDHA2, PDHX,
PDIA3, PDIA4, PDIA5, PDIA6, PDIK1L, PDK1, PDK2, PDK3, PDK4, PDLIM1, PDLIM2, PDLIM4, PDLIM5, PDLIM7, PDP2, PDPN, PDRG1, PDS5A, PDS5B, PDSS1, PDSS2, PDXDC1, PDXDC2P, PDXDC2P-NPIPB14P, PDXK,
PDXP, PDXP-DT, PDZD11, PDZD2, PDZD7, PDZD8, PDZD9, PDZK1, PDZK1IP1, PDZRN3, PEAK1, PEAK3, PEAR1, PEBP1, PECR, PEDS1, PEDS1-UBE2V1, PEF1, PEG10, PEG13, PELATON, PELI1, PELI2, PELI3, PELO,
PELO-AS1, PELP1, PELP1-DT, PEMT, PEPD, PER1, PER2, PER3, PERP, PES1, PES1P1, PET100, PET117, PEX1, PEX10, PEX11A, PEX11B, PEX11G, PEX12, PEX13, PEX14, PEX16, PEX19, PEX2, PEX26,
PEX3, PEX39, PEX5, PEX6, PEX7, PFAS, PFDN1, PFDN2, PFDN4, PFDN5, PFDN6, PFKFB1, PFKFB2, PFKFB3, PFKFB3-AS1, PFKFB4, PFKL, PFKM, PFKP, PFN1, PFN2, PFN3, PFN4, PGAM1, PGAM1P5,
PGAM5, PGAP1, PGAP2, PGAP3, PGAP4, PGAP6, PGBD1, PGBD2, PGBD4, PGBD5, PGC, PGD, PGF, PGGHG, PGGT1B, PGK1, PGLS, PGLS-DT, PGLYRP1, PGLYRP2, PGLYRP4, PGM2, PGM2L1, PGM3, PGP,
PGPEP1, PGR, PGRMC2, PGS1, PHACTR1, PHACTR2, PHACTR3, PHACTR4, PHAF1, PHAX, PHB1, PHB2, PHC1, PHC2, PHC3, PHF1, PHF10, PHF11, PHF12, PHF13, PHF14, PHF19, PHF2, PHF20, PHF20L1,
PHF21A, PHF21B, PHF23, PHF3, PHF5A, PHF6, PHF7, PHF8, PHGDH, PHGR1, PHIP, PHKA1, PHKA2, PHKB, PHKG1, PHKG2, PHLDA1, PHLDA1-AS1, PHLDA2, PHLDA3, PHLDB1, PHLDB2, PHLDB3, PHLPP1, PHLPP2,
PHOSPHO1, PHOSPHO2, PHPT1, PHRF1, PHTF1, PHTF2, PHYH, PHYHIP, PHYHIPL, PHYKPL, PI16, PI3, PI4K2A, PI4K2B, PI4KA, PI4KAP2, PI4KB, PIAS1, PIAS3, PIAS4, PIBF1, PICALM, PICART1, PICK1, PIDD1,
PIERCE1, PIERCE2, PIEZO1, PIEZO2, PIGA, PIGB, PIGBOS1, PIGC, PIGF, PIGG, PIGH, PIGK, PIGL, PIGM, PIGN, PIGO, PIGO-AS1, PIGP, PIGQ, PIGS, PIGT, PIGU, PIGV, PIGW, PIGX,
PIGZ, PIH1D1, PIH1D2, PIK3AP1, PIK3C2A, PIK3C2B, PIK3C3, PIK3CA, PIK3CA-DT, PIK3CB, PIK3CD, PIK3CD-AS1, PIK3CD-AS2, PIK3CG, PIK3IP1, PIK3R1, PIK3R2, PIK3R3, PIK3R4, PIK3R5, PIKFYVE, PILRA, PIM1, PIM2, PIM3,
PIMREG, PIN1, PIN1-DT, PIN4, PINK1, PINLYP, PINX1, PIP, PIP4K2A, PIP4K2B, PIP4P1, PIP4P2, PIP5K1A, PIP5K1B, PIP5K1C, PIP5KL1, PIPOX, PIR, PISD, PITHD1, PITPNA, PITPNA-AS1, PITPNB, PITPNC1, PITPNM1,
PITPNM2, PITPNM3, PITRM1, PITX1, PITX1-AS1, PITX2, PITX3, PIWIL1, PIWIL2, PIWIL4, PJA2, PJVK, PKD1, PKD1-AS1, PKD1L2, PKD2, PKD2L2, PKDCC, PKIA, PKIB, PKIG, PKLR, PKM, PKMYT1, PKN1,
PKN2, PKN3, PKNOX1, PKP2, PKP3, PKP4, PLA2G12A, PLA2G12B, PLA2G15, PLA2G2C, PLA2G2E, PLA2G4A, PLA2G4B, PLA2G4C, PLA2G4D, PLA2G4E-AS1, PLA2G6, PLAA, PLAAT1, PLAAT3, PLAAT4, PLAAT5, PLAC8, PLAC9, PLAG1,
PLAGL1, PLAGL2, PLAT, PLAU, PLAUR, PLB1, PLBD1, PLBD1-AS1, PLBD2, PLCB2, PLCB3, PLCB4, PLCD1, PLCD3, PLCD4, PLCE1-AS2, PLCG1, PLCG1-AS1, PLCH1, PLCH2, PLCL1, PLCL2, PLCXD1, PLCXD2, PLD1,
PLD3, PLD4, PLD5, PLD6, PLEC, PLEK, PLEK2, PLEKHA1, PLEKHA2, PLEKHA3, PLEKHA4, PLEKHA5, PLEKHA6, PLEKHA7, PLEKHA8, PLEKHA8P1, PLEKHB1, PLEKHB2, PLEKHB2P1, PLEKHF2, PLEKHG1, PLEKHG2, PLEKHG3, PLEKHG4, PLEKHG4B,
PLEKHG5, PLEKHG6, PLEKHG7, PLEKHH1, PLEKHH3, PLEKHJ1, PLEKHM1, PLEKHM2, PLEKHM3, PLEKHN1, PLEKHO2, PLG, PLGRKT, PLIN1, PLIN2, PLIN3, PLIN5, PLK1, PLK2, PLK3, PLK4, PLK5, PLLP, PLOD1, PLOD2,
PLOD3, PLP2, PLPBP, PLPP1, PLPP2, PLPP3, PLPP5, PLPP6, PLPPR1, PLPPR2, PLPPR4, PLRG1, PLS1, PLS3, PLS3-AS1, PLSCR1, PLSCR2, PLSCR3, PLSCR4, PLTP, PLVAP, PLXDC1, PLXNA2, PLXNA3, PLXNA4,
PLXNB1, PLXNB2, PLXNB3, PLXND1, PM20D2, PMAIP1, PMEL, PMEPA1, PMF1, PMF1-BGLAP, PMFBP1, PML, PMM1, PMP22, PMPCB, PMS1, PMS2, PMS2CL, PMS2P3, PMS2P4, PMVK, PNCK, PNISR, PNKD, PNKP,
PNMA1, PNMA8A, PNMT, PNN, PNO1, PNOC, PNP, PNPLA1, PNPLA2, PNPLA3, PNPLA6, PNPLA7, PNPLA8, PNPO, PNPT1, PNRC1, PNRC1-DT, PNRC2, POC1A, POC1B-GALNT4, POC5, PODNL1, PODXL, POFUT1, POFUT2,
POFUT3, POFUT4, POGK, POGLUT1, POGLUT2, POGZ, POLA1, POLA2, POLB, POLD1, POLD2, POLD3, POLD4, POLDIP2, POLDIP3, POLE, POLE2, POLE3, POLE4, POLG, POLG-DT, POLG2, POLH, POLI, POLK,
POLL, POLM, POLN, POLQ, POLR1A, POLR1B, POLR1C, POLR1E, POLR1F, POLR1G, POLR1H, POLR1HASP, POLR2B, POLR2C, POLR2D, POLR2E, POLR2F, POLR2G, POLR2H, POLR2I, POLR2J, POLR2J2, POLR2J2-UPK3BL1, POLR2J3-UPK3BL2, POLR2J4,
POLR2L, POLR2M, POLR3A, POLR3B, POLR3C, POLR3D, POLR3E, POLR3F, POLR3G, POLR3GL, POLR3H, POLR3K, POLRMT, POM121, POM121C, POM121L2, POMGNT1, POMGNT2, POMK, POMP, POMT1, POMT2, POP1, POP4, POP5,
POP7, POPDC1, POPDC1-AS1, POR, PORCN, PORCN-DT, POSTN, POT1, POTEF, POU2AF1, POU2AF3, POU2F1, POU2F3, POU3F1, POU3F2, POU4F1, POU4F2, POU6F1, PPA1, PPA2, PPAN, PPAN-P2RY11, PPARA, PPARD, PPARG,
PPARGC1A, PPARGC1B, PPAT, PPCDC, PPCS, PPDPF, PPDPFL, PPEF1, PPFIA1, PPFIA2, PPFIA3, PPFIA4, PPFIBP1, PPFIBP2, PPHLN1, PPIA, PPIAP30, PPIAP51, PPIB, PPIC, PPID, PPIE, PPIEL, PPIF, PPIG,
PPIH, PPIL1, PPIL2, PPIL3, PPIL4, PPIL6, PPIP5K2, PPM1A, PPM1B, PPM1D, PPM1F, PPM1G, PPM1H, PPM1J, PPM1K, PPM1K-DT, PPM1L, PPM1N, PPME1, PPOX, PPP1CA, PPP1CB, PPP1CC, PPP1R10, PPP1R11,
PPP1R12A, PPP1R12A-AS1, PPP1R12B, PPP1R12C, PPP1R13B, PPP1R13B-DT, PPP1R13L, PPP1R14A, PPP1R14B, PPP1R14B-AS1, PPP1R14C, PPP1R15A, PPP1R15B, PPP1R16A, PPP1R16B, PPP1R18, PPP1R1B, PPP1R2, PPP1R21, PPP1R26, PPP1R27, PPP1R35, PPP1R35-AS1, PPP1R36, PPP1R37,
PPP1R3B, PPP1R3C, PPP1R3D, PPP1R3E, PPP1R42, PPP1R7, PPP1R8, PPP1R9A, PPP1R9B, PPP2CA, PPP2CB, PPP2R1A, PPP2R1B, PPP2R2A, PPP2R2D, PPP2R3B, PPP2R3C, PPP2R5A, PPP2R5B, PPP2R5C, PPP2R5D, PPP2R5E, PPP3CA, PPP3CA-DT, PPP3CB,
PPP3CB-AS1, PPP3CC, PPP3R1, PPP4C, PPP4R1, PPP4R2, PPP4R3A, PPP4R3B, PPP4R3B-DT, PPP4R4, PPP5C, PPP5D1P, PPP6C, PPP6R1, PPP6R2, PPP6R3, PPRC1, PPT1, PPT2, PPT2-EGFL8, PPTC7, PPWD1, PQBP1, PRADC1, PRADX,
PRAF2, PRAG1, PRAME, PRAME-AS, PRAMENP, PRANCR, PRAP1, PRC1, PRCC, PRCD, PRCP, PRCPP1, PRDM1, PRDM10, PRDM10-DT, PRDM11, PRDM15, PRDM2, PRDM4, PRDM5, PRDM6, PRDM6-AS1, PRDM8, PRDX1, PRDX2,
PRDX4, PRDX5, PRDX6, PREB, PRECSIT, PRELID1, PRELID1P1, PRELID2, PRELID3A, PRELID3B, PRELID3BP5, PREP, PREPL, PREX1, PREX2, PRG4, PRH1, PRH1-PRR4, PRICKLE1, PRICKLE2, PRICKLE3, PRICKLE4, PRIM1, PRIM2, PRIMPOL,
PRKAA1, PRKAA2, PRKAB1, PRKAB1-AS1, PRKAB2, PRKACA, PRKACB, PRKAG1, PRKAG2, PRKAR1A, PRKAR1B, PRKAR2A, PRKAR2A-AS1, PRKCA, PRKCB, PRKCD, PRKCE, PRKCH, PRKCH-AS1, PRKCH-AS2, PRKCI, PRKCSH, PRKCZ, PRKD1, PRKD2,
PRKDC, PRKG1-AS1, PRKG2, PRKG2-AS1, PRKN, PRKRA, PRKRIP1, PRLHR, PRLR, PRM2, PRMT1, PRMT2, PRMT2IP, PRMT3, PRMT5, PRMT5-DT, PRMT6, PRMT7, PRMT9, PROCR, PRODH2, PROK1, PROK2, PROM2, PRORP,
PRORSD1P, PROS1, PROSER1, PROSER2, PROSER2-AS1, PROSER3, PROX1, PROX1-AS1, PRP4K, PRPF18, PRPF19, PRPF3, PRPF31, PRPF38A, PRPF38B, PRPF39, PRPF39-DT, PRPF4, PRPF40A, PRPF40B, PRPF6, PRPF8, PRPH, PRPSAP1, PRR11,
PRR12, PRR13, PRR14, PRR15, PRR15L, PRR16, PRR29, PRR29-AS1, PRR3, PRR36, PRR4, PRR5, PRR5-ARHGAP8, PRR5L, PRR7, PRRC1, PRRC2A, PRRC2B, PRRC2C, PRRG2, PRRG4, PRRT1, PRRT1B, PRRT2, PRRT3-AS1,
PRRT4, PRSS12, PRSS16, PRSS2, PRSS22, PRSS23, PRSS27, PRSS30P, PRSS35, PRSS36, PRSS3P1, PRSS3P3, PRSS53, PRSS57, PRSS58, PRSS59P, PRSS8, PRTFDC1, PRTG, PRTN3, PRUNE1, PRUNE2, PRX, PRXL2A, PRXL2B,
PSAP, PSAPL1, PSAT1, PSCA, PSD, PSD3, PSD4, PSEN1, PSEN2, PSENEN, PSG11, PSG4, PSIP1, PSMA1, PSMA2, PSMA3, PSMA3-AS1, PSMA4, PSMA5, PSMA6, PSMA7, PSMA8, PSMB1, PSMB10, PSMB2,
PSMB3, PSMB4, PSMB5, PSMB6, PSMB7, PSMB8, PSMB8-AS1, PSMB9, PSMC1, PSMC2, PSMC3, PSMC3IP, PSMC4, PSMC5, PSMC6, PSMC6P2, PSMD1, PSMD10, PSMD11, PSMD12, PSMD13, PSMD14, PSMD14-DT, PSMD2, PSMD3,
PSMD4, PSMD5, PSMD6, PSMD6-AS2, PSMD7, PSMD7-DT, PSMD8, PSMD9, PSME1, PSME2, PSME2P3, PSME3, PSME3IP1, PSME4, PSMF1, PSMG1, PSMG2, PSMG3, PSMG3-AS1, PSMG4, PSORS1C1, PSPC1, PSPH, PSRC1, PSTK,
PSTPIP1, PSTPIP2, PTAR1, PTBP1, PTBP2, PTBP3, PTCD1, PTCD2, PTCD3, PTCH1, PTCH2, PTDSS1, PTDSS2, PTEN, PTER, PTGDR2, PTGER2, PTGER4, PTGES2, PTGES2-DT, PTGES3, PTGES3L, PTGES3L-AARSD1, PTGFR, PTGFRN,
PTGR1, PTGR2, PTGR3, PTGS1, PTGS2, PTH1R, PTH2, PTHLH, PTK2, PTK2B, PTK6, PTK7, PTMA, PTMS, PTOV1, PTOV1-AS1, PTP4A1, PTP4A2, PTP4A3, PTPA, PTPDC1, PTPMT1, PTPN1, PTPN11, PTPN12,
PTPN13, PTPN14, PTPN18, PTPN2, PTPN21, PTPN22, PTPN23, PTPN23-DT, PTPN4, PTPN6, PTPN7, PTPN9, PTPRA, PTPRB, PTPRC, PTPRD, PTPRE, PTPRF, PTPRG, PTPRG-AS1, PTPRH, PTPRJ, PTPRK, PTPRM, PTPRN,
PTPRN2, PTPRO, PTPRT, PTPRU, PTRH1, PTRH2, PTRHD1, PTS, PTTG1, PTTG1IP, PTX3, PUDP, PUF60, PUM1, PUM2, PUM3, PURA, PURB, PURG, PURPL, PUS1, PUS10, PUS3, PUS7, PUS7L,
PUSL1, PVR, PVT1, PWP1, PWWP2A, PWWP3A, PXDC1, PXDN, PXMP2, PXMP4, PXN, PXN-AS1, PXT1, PXYLP1, PYCARD, PYCR1, PYCR2, PYCR3, PYGB, PYGL, PYGO1, PYGO2, PYM1, PYROXD1, PYROXD2,
PYURF, PYY2, QARS1, QDPR, QKI, QNG1, QPCT, QPCTL, QRFPR, QRICH1, QRSL1, QSER1, QSOX1, QSOX2, QTGAL, QTMAN, QTRT1, QTRT2, R3HCC1, R3HCC1L, R3HDM1, R3HDM2, R3HDM2-DT, R3HDML-AS1, RAB10,
RAB11A, RAB11B, RAB11B-AS1, RAB11FIP1, RAB11FIP2, RAB11FIP3, RAB11FIP5, RAB12, RAB14, RAB17, RAB17-DT, RAB18, RAB1A, RAB1B, RAB20, RAB21, RAB22A, RAB23, RAB24, RAB25, RAB26, RAB27A, RAB27B, RAB28, RAB29,
RAB2A, RAB2B, RAB30, RAB30-DT, RAB31, RAB32, RAB33B, RAB33B-AS1, RAB34, RAB35, RAB35-AS1, RAB36, RAB37, RAB38, RAB39B, RAB3A, RAB3B, RAB3C, RAB3D, RAB3GAP2, RAB3IL1, RAB3IP, RAB3IP-DT, RAB40B, RAB42,
RAB43, RAB44, RAB4A, RAB4A-AS1, RAB4B, RAB5A, RAB5B, RAB5C, RAB5IF, RAB6A, RAB7A, RAB8A, RAB8B, RAB9A, RABAC1, RABEP1, RABEP2, RABEPK, RABGAP1, RABGAP1L, RABGAP1L-AS1, RABGAP1L-DT, RABGEF1, RABGGTA, RABGGTB,
RABIF, RABL2A, RABL2B, RABL3, RABL6, RAC1, RAC2, RAC3, RACGAP1, RACK1, RACK1P1, RAD1, RAD17, RAD18, RAD21, RAD21-AS1, RAD23A, RAD23B, RAD50, RAD51, RAD51-AS1, RAD51AP1, RAD51AP2, RAD51C, RAD51D,
RAD52, RAD54B, RAD54L, RAD9A, RAD9B, RADX, RAE1, RAET1E-AS1, RAET1K, RAF1, RAG1, RAG2, RAI1, RAI14, RALA, RALB, RALBP1, RALGAPA1, RALGAPA2, RALGAPB, RALGDS, RALGPS1, RALGPS2, RALY, RALYL,
RAMAC, RAN, RANBP1, RANBP10, RANBP17, RANBP2, RANBP3, RANBP3-DT, RANBP6, RANBP9, RANGAP1, RANGRF, RAP1A, RAP1B, RAP1GAP, RAP1GAP2, RAP1GDS1, RAP2A, RAP2B, RAP2C, RAP2C-AS1, RAPGEF1, RAPGEF3, RAPGEF4, RAPGEF4-AS1,
RAPGEF5, RAPGEF6, RAPGEFL1, RAPH1, RARA, RARB, RARG, RARRES1, RARS1, RARS2, RASA1, RASA2, RASAL2, RASAL2-AS1, RASAL3, RASD2, RASEF, RASGEF1B, RASGEF1C, RASGRF1, RASGRF2, RASGRP1, RASGRP2, RASGRP3, RASGRP4,
RASIP1, RASL11A, RASL11B, RASSF1, RASSF1-AS1, RASSF2, RASSF3, RASSF3-AS1, RASSF4, RASSF5, RASSF6, RASSF7, RASSF8, RASSF8-AS1, RAVER1, RAVER2, RB1, RB1-DT, RB1CC1, RBAK, RBAK-RBAKDN, RBBP4, RBBP5, RBBP6, RBBP7,
RBBP8, RBBP8NL, RBBP8P2, RBBP9, RBCK1, RBFA, RBFOX1, RBFOX2, RBFOX3, RBIS, RBKS, RBL1, RBL2, RBM10, RBM12, RBM12B, RBM12B-DT, RBM14, RBM14-RBM4, RBM15, RBM15-AS1, RBM15B, RBM17, RBM18, RBM19,
RBM20, RBM22, RBM23, RBM24, RBM25, RBM26, RBM26-AS1, RBM27, RBM27-POU4F3, RBM28, RBM3, RBM33, RBM33-DT, RBM34, RBM39, RBM4, RBM42, RBM43, RBM44, RBM45, RBM47, RBM48, RBM4B, RBM5, RBM6,
RBM7, RBM8A, RBMS1, RBMS3, RBMX2, RBMXL1, RBPJ, RBPJL, RBSN, RBX1, RC3H1, RC3H1-DT, RC3H2, RCAN1, RCAN3, RCBTB1, RCBTB2, RCC1, RCC1L, RCC2, RCC2-AS1, RCCD1, RCE1, RCHY1, RCL1,
RCN2, RCOR1, RCOR2, RCOR3, RCSD1, RDH10, RDH10-AS1, RDH11, RDH13, RDH14, RDH5, RDH8, RDM1, RDM1P5, RDUR, RECQL, RECQL4, RECQL5, REEP2, REEP3, REEP4, REEP5, REEP6, REG4, REL,
REL-DT, RELA, RELB, RELCH, RELL1, RELL2, RELN, RELT, REN, RENBP, REPIN1, REPS1, REPS2, RER1, RERE, RERG, RESF1, REST, RETN, RETNLB, RETREG2, RETREG3, RETSAT, REV1, REV3L,
REX1BD, REXO1, REXO2, REXO4, REXO5, RFC1, RFC2, RFC3, RFC4, RFC5, RFESD, RFFL, RFK, RFT1, RFTN1, RFWD3, RFX1, RFX2, RFX2-AS1, RFX3, RFX4, RFX5, RFX5-AS1, RFX8, RFXANK,
RFXAP, RGCC, RGL1, RGL2, RGL3, RGL4, RGMA, RGMB, RGMB-AS1, RGN, RGP1, RGS1, RGS10, RGS11, RGS12, RGS14, RGS16, RGS17, RGS18, RGS19, RGS2, RGS20, RGS22, RGS3, RGS5,
RGS6, RGS7, RGS7BP, RGS9, RGS9BP, RHAG, RHBDD1, RHBDD2, RHBDD3, RHBDF1, RHBDF2, RHBDL1, RHBDL2, RHCE, RHCG, RHD, RHEB, RHEBL1, RHEX, RHNO1, RHOA, RHOB, RHOBTB1, RHOBTB2, RHOBTB2-AS1,
RHOBTB3, RHOC, RHOF, RHOG, RHOH, RHOQ, RHOT1, RHOT2, RHOU, RHOV, RHPN1, RHPN1-AS1, RHPN2, RIBC1, RIC1, RIC8A, RIC8B, RICTOR, RIDA, RIF1, RIGI, RILP, RILPL2, RIMBP3, RIMBP3B,
RIMOC1, RIMS1, RIMS2, RIMS4, RIN1, RIN2, RIN3, RING1, RINL, RINT1, RIOK1, RIOK2, RIOK3, RIOK3P1, RIOX1, RIOX2, RIPK1, RIPK2, RIPK4, RIPOR1, RIPOR3, RIT1, RITA1, RLF, RLIG1,
RLIM, RLN3, RMC1, RMDN1, RMDN2, RMDN3, RMI1, RMI2, RMND1, RMND5A, RMND5B, RMP24, RMP64, RMRP, RN7SK, RN7SKP103, RN7SKP114, RN7SKP119, RN7SKP12, RN7SKP134, RN7SKP152, RN7SKP160, RN7SKP168, RN7SKP175, RN7SKP190,
RN7SKP192, RN7SKP193, RN7SKP241, RN7SKP244, RN7SKP250, RN7SKP258, RN7SKP276, RN7SKP277, RN7SKP288, RN7SKP4, RN7SKP94, RN7SL1, RN7SL116P, RN7SL145P, RN7SL160P, RN7SL170P, RN7SL174P, RN7SL181P, RN7SL2, RN7SL221P, RN7SL233P, RN7SL263P, RN7SL3, RN7SL30P, RN7SL311P,
RN7SL32P, RN7SL346P, RN7SL353P, RN7SL363P, RN7SL371P, RN7SL38P, RN7SL413P, RN7SL443P, RN7SL446P, RN7SL45P, RN7SL464P, RN7SL472P, RN7SL473P, RN7SL483P, RN7SL519P, RN7SL521P, RN7SL525P, RN7SL555P, RN7SL556P, RN7SL575P, RN7SL577P, RN7SL630P, RN7SL632P, RN7SL653P, RN7SL657P,
RN7SL672P, RN7SL688P, RN7SL692P, RN7SL697P, RN7SL711P, RN7SL736P, RN7SL75P, RN7SL774P, RN7SL784P, RN7SL792P, RN7SL810P, RN7SL811P, RN7SL813P, RN7SL832P, RN7SL838P, RN7SL862P, RNA5S17, RNA5SP108, RNA5SP136, RNA5SP146, RNA5SP149, RNA5SP152, RNA5SP155, RNA5SP18, RNA5SP184,
RNA5SP19, RNA5SP190, RNA5SP208, RNA5SP21, RNA5SP215, RNA5SP222, RNA5SP239, RNA5SP242, RNA5SP243, RNA5SP245, RNA5SP247, RNA5SP260, RNA5SP283, RNA5SP295, RNA5SP324, RNA5SP353, RNA5SP367, RNA5SP387, RNA5SP435, RNA5SP44, RNA5SP45, RNA5SP452, RNA5SP464, RNA5SP477, RNA5SP478,
RNA5SP481, RNA5SP487, RNA5SP493, RNA5SP52, RNA5SP55, RNA5SP79, RNA5SP82, RNA5SP85, RNA5SP89, RNA5SP96, RNASE11, RNASE13, RNASE2, RNASE4, RNASEH1, RNASEH1-DT, RNASEH2A, RNASEH2B, RNASEH2C, RNASEK, RNASEK-C17orf49, RNASEL, RNASET2, RND2, RND3,
RNF10, RNF103, RNF103-CHMP3, RNF11, RNF111, RNF112, RNF113A, RNF114, RNF115, RNF121, RNF123, RNF125, RNF126, RNF13, RNF130, RNF135, RNF138, RNF138P2, RNF139, RNF139-DT, RNF14, RNF141, RNF144B, RNF145, RNF146,
RNF149, RNF152, RNF157, RNF157-AS1, RNF166, RNF167, RNF168, RNF170, RNF175, RNF180, RNF181, RNF182, RNF185, RNF186-AS1, RNF187, RNF19A, RNF19B, RNF2, RNF20, RNF207, RNF208, RNF212, RNF213, RNF213-AS1, RNF214,
RNF215, RNF216, RNF216P1, RNF217, RNF217-AS1, RNF220, RNF224, RNF225, RNF227, RNF24, RNF25, RNF31, RNF32, RNF32-DT, RNF34, RNF38, RNF39, RNF4, RNF40, RNF41, RNF43, RNF44, RNF5, RNF6, RNF7,
RNF8, RNFT1, RNFT1-DT, RNFT2, RNGTT, RNH1, RNMT, RNPC3, RNPC3-DT, RNPEP, RNPEPL1, RNPS1, RNU1-1, RNU1-105P, RNU1-142P, RNU1-16P, RNU1-19P, RNU1-22P, RNU1-38P, RNU1-58P, RNU105B, RNU11, RNU11-2P, RNU12, RNU2-11P,
RNU2-17P, RNU2-19P, RNU2-2, RNU2-37P, RNU2-52P, RNU2-61P, RNU2-63P, RNU2-6P, RNU4-1, RNU4-18P, RNU4-2, RNU4-20P, RNU4-25P, RNU4-29P, RNU4-38P, RNU4-40P, RNU4-50P, RNU4-60P, RNU4-63P, RNU4-73P, RNU4-77P, RNU4-86P, RNU4-92P, RNU4-9P, RNU4ATAC,
RNU5A-1, RNU5A-8P, RNU5B-1, RNU5B-4P, RNU5D-1, RNU5E-1, RNU5E-4P, RNU5E-6P, RNU5F-1, RNU5F-7P, RNU6-1, RNU6-1004P, RNU6-1039P, RNU6-1068P, RNU6-1073P, RNU6-1095P, RNU6-1110P, RNU6-1115P, RNU6-112P, RNU6-1135P, RNU6-1160P, RNU6-1167P, RNU6-1216P, RNU6-1244P, RNU6-1247P,
RNU6-1251P, RNU6-1276P, RNU6-1281P, RNU6-1282P, RNU6-1289P, RNU6-1303P, RNU6-1306P, RNU6-1328P, RNU6-136P, RNU6-147P, RNU6-160P, RNU6-163P, RNU6-169P, RNU6-176P, RNU6-194P, RNU6-2, RNU6-201P, RNU6-20P, RNU6-218P, RNU6-237P, RNU6-30P, RNU6-327P, RNU6-34P, RNU6-370P, RNU6-378P,
RNU6-381P, RNU6-398P, RNU6-430P, RNU6-431P, RNU6-437P, RNU6-450P, RNU6-469P, RNU6-481P, RNU6-531P, RNU6-532P, RNU6-55P, RNU6-563P, RNU6-574P, RNU6-583P, RNU6-588P, RNU6-598P, RNU6-644P, RNU6-651P, RNU6-696P, RNU6-7, RNU6-728P, RNU6-745P, RNU6-746P, RNU6-79P, RNU6-8,
RNU6-800P, RNU6-835P, RNU6-839P, RNU6-863P, RNU6-880P, RNU6-896P, RNU6-89P, RNU6-9, RNU6-919P, RNU6-927P, RNU6-92P, RNU6-933P, RNU6-954P, RNU6-970P, RNU6-987P, RNU6-992P, RNU6-993P, RNU6-995P, RNU6ATAC, RNU6ATAC15P, RNU6ATAC16P, RNU6ATAC32P, RNU6ATAC39P, RNU7-1, RNU7-124P,
RNU7-27P, RNU7-42P, RNU7-55P, RNU7-60P, RNU7-7P, RNVU1-15, RNVU1-18, RNVU1-2, RNVU1-21, RNVU1-22, RNVU1-23, RNVU1-26, RNVU1-27, RNVU1-28, RNVU1-2A, RNVU1-3, RNVU1-32, RNVU1-34, RNVU1-4, RNVU1-6, RNY1P15, RNY3, RNY3P1, RNY3P11, RNY3P15,
RNY4, RNY4P10, RNY4P19, RO60, ROBO3, ROCK1, ROCK1P1, ROCK2, ROGDI, ROM1, ROMO1, ROPN1L, ROR1, ROR2, RORA, RORA-AS1, RORC, ROS1, RP1, RP2, RP9, RP9P, RPA1, RPA2, RPA3,
RPAIN, RPAP1, RPAP2, RPAP3, RPE, RPEL1, RPF1, RPF2, RPGR, RPGRIP1, RPGRIP1L, RPH3AL, RPIA, RPL10, RPL10A, RPL10AP4, RPL10AP6, RPL10P12, RPL10P15, RPL11, RPL12, RPL13, RPL13A, RPL13AP27, RPL13P5,
RPL14, RPL15, RPL15P1, RPL15P11, RPL17, RPL17-C18orf32, RPL17P41, RPL17P45, RPL18, RPL18A, RPL18P11, RPL19, RPL21, RPL21P105, RPL21P122, RPL21P24, RPL21P25, RPL21P42, RPL21P69, RPL21P8, RPL22, RPL22L1, RPL23, RPL23A, RPL23AP5,
RPL23AP51, RPL23AP65, RPL23AP7, RPL23AP77, RPL23AP79, RPL23AP82, RPL24, RPL26, RPL26L1, RPL26L1-AS1, RPL26P20, RPL26P28, RPL26P29, RPL27, RPL27A, RPL27P1, RPL28, RPL28P2, RPL29, RPL3, RPL30P12, RPL30P9, RPL31, RPL31P15, RPL31P58,
RPL32, RPL32P3, RPL34, RPL34-DT, RPL34P35, RPL34P4, RPL34P7, RPL35, RPL35A, RPL36, RPL36A, RPL36A-HNRNPH2, RPL36AL, RPL36AP17, RPL36AP29, RPL36P11, RPL36P12, RPL37, RPL37A, RPL37A-DT, RPL37P18, RPL38, RPL3P4, RPL4, RPL41,
RPL4P6, RPL5, RPL5P32, RPL6, RPL6P17, RPL6P25, RPL7, RPL7A, RPL7AP12, RPL7AP26, RPL7AP83, RPL7L1, RPL7P20, RPL7P25, RPL7P30, RPL8, RPL8P5, RPL9, RPL9P11, RPLP0, RPLP1, RPLP2, RPLP2P4, RPN1, RPN2,
RPP14, RPP21, RPP25, RPP25L, RPP30, RPP38, RPP38-DT, RPP40, RPPH1, RPPH1-2P, RPRD1A, RPRD1B, RPRD2, RPRM, RPS10, RPS10-NUDT3, RPS10P5, RPS11, RPS12, RPS13, RPS14, RPS15, RPS15A, RPS15AP1, RPS15AP23,
RPS15AP30, RPS15P2, RPS16, RPS16P2, RPS17, RPS17P6, RPS17P7, RPS18, RPS18P10, RPS18P3, RPS19, RPS19BP1, RPS2, RPS20, RPS20P20, RPS20P29, RPS21, RPS21-DT, RPS23, RPS24, RPS25, RPS26, RPS26P21, RPS27, RPS27A,
RPS27AP4, RPS27L, RPS27P26, RPS28, RPS29, RPS2P13, RPS2P31, RPS2P36, RPS2P37, RPS2P50, RPS3, RPS3A, RPS4X, RPS4XP13, RPS4XP16, RPS5, RPS5P3, RPS5P4, RPS6, RPS6KA1, RPS6KA2, RPS6KA3, RPS6KA4, RPS6KA5, RPS6KA6,
RPS6KB1, RPS6KB2, RPS6KC1, RPS6KL1, RPS6P16, RPS7, RPS8, RPS9, RPSA, RPSAP19, RPSAP2, RPSAP31, RPTOR, RPUSD1, RPUSD2, RPUSD3, RPUSD4, RRAD, RRAGA, RRAGB, RRAGC, RRAGC-DT, RRAS, RRAS2, RRBP1,
RREB1, RRM1, RRM2, RRM2B, RRM2P2, RRN3, RRN3P1, RRN3P3, RRP1, RRP12, RRP15, RRP1B, RRP36, RRP8, RRP9, RRS1, RRS1-DT, RSAD1, RSAD2, RSBN1, RSBN1L, RSF1, RSL1D1, RSL24D1, RSPH1,
RSPH1-DT, RSPH14, RSPH3, RSPH4A, RSPO2, RSPRY1, RSRC1, RSRC2, RSRP1, RSU1, RTCA, RTCB, RTEL1, RTEL1-TNFRSF6B, RTF2, RTKN, RTKN2, RTL10, RTL5, RTL6, RTL8A, RTL8C, RTL9, RTN1, RTN2,
RTN3, RTN4, RTN4IP1, RTN4R, RTN4RL2, RTP3, RTP5, RTRAF, RTTN, RUBCN, RUBCNL, RUFY1, RUFY2, RUFY3, RUNDC3A, RUNDC3B, RUNX1T1, RUNX2, RUNX3, RUSC1, RUSC1-AS1, RUSF1, RUSF1-DT, RUVBL1, RUVBL1-AS1,
RUVBL2, RWDD1, RWDD2A, RWDD2B, RWDD3, RWDD3-DT, RWDD4, RXFP4, RXRA, RXRB, RXRG, RXYLT1, RYK, RYR2, S100A1, S100A10, S100A11, S100A13, S100A14, S100A16, S100A2, S100A4, S100A5, S100A6, S100A9,
S100P, S100PBP, S100Z, S1PR1, S1PR4, S1PR5, SAAL1, SAC3D1, SACK1A, SACK1D, SACK1E, SACK1F, SACK1G, SACK1H, SACM1L, SACS, SAE1, SAFB, SAFB2, SALL2, SAMD10, SAMD11, SAMD12, SAMD13, SAMD14,
SAMD15, SAMD3, SAMD4A, SAMD4B, SAMD5, SAMD9L, SAMHD1, SAMM50, SAMSN1, SAMSN1-AS1, SAMTOR, SANBR, SAP130, SAP18, SAP18P3, SAP30, SAP30-DT, SAP30BP, SAP30BP-AS1, SAP30L, SAP30L-AS1, SAPCD1, SAPCD2, SAR1A, SAR1B,
SARAF, SARDH, SARNP, SARS1, SARS2, SART1, SART3, SASH1, SASH3, SASS6, SAT1, SAT1-DT, SAT2, SATB1, SATB2, SATB2-AS1, SAV1, SAXO1, SAXO2, SAXO3, SAXO4, SAXO5, SAXO6, SAYSD1, SBDS,
SBDSP1, SBF1, SBF1P2, SBF2, SBF2-AS1, SBK2, SBNO1, SBNO1-AS1, SBNO2, SBSN, SBSPON, SC5D, SCAANT1, SCAF1, SCAF11, SCAF4, SCAF8, SCAMP1, SCAMP1-AS1, SCAMP2, SCAMP3, SCAMP4, SCAMP5, SCAND1, SCAND3,
SCAND3-AS1, SCAP, SCAPER, SCARA3, SCARB1, SCARB2, SCARF1, SCARF2, SCARNA16, SCARNA17, SCARNA2, SCARNA22, SCART1, SCAT1, SCAT2, SCCPDH, SCD, SCFD1, SCFD2, SCG3, SCGB1A1, SCGB1D2, SCGB2A1, SCGN, SCHLAP1,
SCIN, SCIRT, SCLT1, SCLY, SCMH1, SCMH1-DT, SCML1, SCML2, SCML4, SCN1B, SCN3B, SCN4A, SCN4B, SCN8A, SCN9A, SCNN1A, SCO1, SCO2, SCOC, SCP2, SCPEP1, SCRIB, SCRN1, SCRN2, SCRN3,
SCTR-AS1, SCUBE1, SCUBE1-AS1, SCUBE2, SCYL1, SCYL2, SCYL2P1, SCYL3, SDAD1, SDAD1P1, SDC1, SDC2, SDC3, SDC4, SDCBP, SDCBP2, SDCBP2-AS1, SDCCAG8, SDE2, SDF2, SDF2L1, SDF4, SDHA, SDHAF1, SDHAF2,
SDHAF3, SDHAF4, SDHAP1, SDHAP2, SDHAP3, SDHAP4, SDHB, SDHC, SDHD, SDK1, SDK2, SDR39U1, SDS, SDSL, SEC11A, SEC11C, SEC13, SEC14L1, SEC14L2, SEC14L4, SEC14L5, SEC16A, SEC1P, SEC22A, SEC22B,
SEC22C, SEC23A, SEC23A-AS1, SEC23B, SEC23IP, SEC24A, SEC24B, SEC24C, SEC24D, SEC31A, SEC31B, SEC61A1, SEC61A2, SEC61B, SEC61G, SEC61G-DT, SEC62, SEC63, SECISBP2, SECISBP2L, SECTM1, SEH1L, SEL1L, SEL1L2, SEL1L3,
SELE, SELENBP1, SELENOF, SELENOH, SELENOI, SELENOK, SELENOM, SELENON, SELENOO, SELENOOLP, SELENOP, SELENOS, SELENOT, SELENOW, SELP, SELPLG, SEM1, SEMA3A, SEMA3B, SEMA3C, SEMA3D, SEMA3F, SEMA3F-AS1, SEMA3G, SEMA4A,
SEMA4B, SEMA4C, SEMA4D, SEMA4F, SEMA4G, SEMA5A-AS1, SEMA5B, SEMA6A, SEMA6A-AS1, SEMA6B, SEMA7A, SENCR, SENP1, SENP2, SENP3, SENP5, SENP6, SENP7, SENP8, SEPHS1, SEPHS2, SEPSECS, SEPTIN1, SEPTIN10, SEPTIN11,
SEPTIN2, SEPTIN3, SEPTIN4, SEPTIN4-AS1, SEPTIN5, SEPTIN6, SEPTIN7, SEPTIN7-DT, SEPTIN7P1, SEPTIN7P13, SEPTIN7P2, SEPTIN7P9, SEPTIN8, SEPTIN9, SEPTIN9-DT, SERAC1, SERBP1, SERF2, SERGEF, SERHL, SERINC1, SERINC2, SERINC3, SERINC4, SERINC5,
SERP1, SERPINA1, SERPINA2, SERPINA3, SERPINA7, SERPINB1, SERPINB5, SERPINB6, SERPINB8, SERPINC1, SERPIND1, SERPINE1, SERPINE2, SERPINF1, SERPINF2, SERPING1, SERPINH1, SERPINI1, SERTAD1, SERTAD2, SERTAD3, SERTAD3-AS1, SESN1, SESN2, SESTD1,
SET, SETD1A, SETD1B, SETD2, SETD3, SETD4, SETD5, SETD6, SETD9, SETDB1, SETDB2, SETMAR, SETX, SEZ6, SEZ6L, SEZ6L2, SF1, SF3A1, SF3A2, SF3A3, SF3B1, SF3B2, SF3B3, SF3B4, SF3B5,
SF3B6, SFI1, SFMBT1, SFMBT2, SFPQ, SFR1, SFRP4, SFRP5, SFSWAP, SFT2D1, SFT2D2, SFT2D3, SFTA2, SFXN1, SFXN2, SFXN3, SFXN4, SFXN5, SGCA, SGCB, SGF29, SGIP1, SGK1, SGK2, SGK3,
SGMS1, SGMS2, SGO1, SGO2, SGPL1, SGPP1, SGPP2, SGSM1, SGSM2, SGSM3, SGTA, SGTB, SH2B1, SH2B2, SH2B3, SH2D3A, SH2D3C, SH2D4A, SH2D4B, SH2D5, SH2D6, SH2D7, SH3BGR, SH3BGRL, SH3BGRL2,
SH3BGRL3, SH3BP1, SH3BP2, SH3BP4, SH3BP5, SH3BP5L, SH3D19, SH3GL1, SH3GLB1, SH3GLB2, SH3KBP1, SH3PXD2A-AS1, SH3RF2, SH3RF3, SH3TC1, SH3TC2, SH3TC2-DT, SH3YL1, SHANK2, SHARPIN, SHB, SHBG, SHC1, SHC2, SHC4,
SHCBP1, SHF, SHFL, SHH, SHISA5, SHKBP1, SHLD1, SHLD2, SHLD3, SHMT1, SHMT2, SHOC1, SHOC2, SHPK, SHPRH, SHQ1, SHROOM1, SHROOM3, SHTN1, SIAE, SIAH1, SIAH2, SIDT2, SIGIRR, SIGLEC10,
SIGLEC12, SIGLEC15, SIGLEC6, SIGLEC8, SIGLEC9, SIGLECL1, SIGMAR1, SIK2, SIK3, SIKE1, SIL1, SIM1, SIM2, SIN3A, SIN3B, SINHCAF, SIPA1, SIPA1L1, SIPA1L2, SIPA1L3, SIRAL1, SIRAL2, SIRPA, SIRPB2, SIRPB3P,
SIRPG, SIRPG-AS1, SIRT1, SIRT2, SIRT3, SIRT4, SIRT5, SIRT6, SIRT7, SIX4, SIX5, SKA1, SKA2, SKA3, SKAP2, SKI, SKIC2, SKIC3, SKIC8, SKIDA1, SKIL, SKOR1, SKP1, SKP2, SLA,
SLAIN1, SLAIN2, SLAMF7, SLBP, SLC10A4, SLC10A7, SLC11A2, SLC12A1, SLC12A2, SLC12A2-DT, SLC12A4, SLC12A6, SLC12A7, SLC12A8, SLC12A9, SLC12A9-AS1, SLC13A3, SLC13A4, SLC13A5, SLC14A1, SLC15A3, SLC15A4, SLC16A1, SLC16A10, SLC16A11,
SLC16A13, SLC16A3, SLC16A5, SLC16A6, SLC16A7, SLC16A9, SLC17A3, SLC17A5, SLC17A6, SLC17A9, SLC18A1, SLC18A2-AS1, SLC18B1, SLC19A1, SLC19A2, SLC1A1, SLC1A2, SLC1A2-AS2, SLC1A3-AS1, SLC1A4, SLC1A5, SLC1A7, SLC20A1, SLC20A2, SLC22A11,
SLC22A13, SLC22A14, SLC22A23, SLC22A3, SLC22A31, SLC22A4, SLC22A5, SLC22A8, SLC23A1, SLC23A2, SLC23A3, SLC24A1, SLC24A4, SLC25A1, SLC25A10, SLC25A11, SLC25A12, SLC25A13, SLC25A14, SLC25A15, SLC25A16, SLC25A17, SLC25A18, SLC25A19, SLC25A20,
SLC25A21, SLC25A22, SLC25A23, SLC25A24, SLC25A25, SLC25A26, SLC25A27, SLC25A28, SLC25A29, SLC25A3, SLC25A32, SLC25A33, SLC25A34, SLC25A35, SLC25A36, SLC25A37, SLC25A38, SLC25A39, SLC25A4, SLC25A40, SLC25A42, SLC25A44, SLC25A45, SLC25A46, SLC25A5,
SLC25A5-AS1, SLC25A51, SLC25A53, SLC25A6, SLC26A10P, SLC26A11, SLC26A2, SLC26A3, SLC26A4, SLC26A6, SLC26A7, SLC26A8, SLC26A9, SLC27A1, SLC27A2, SLC27A3, SLC27A4, SLC27A5, SLC27A6, SLC28A1, SLC28A2, SLC28A2-AS1, SLC29A1, SLC29A2, SLC29A3,
SLC2A1, SLC2A1-DT, SLC2A11, SLC2A12, SLC2A14, SLC2A2, SLC2A3, SLC2A4, SLC2A4RG, SLC2A5, SLC2A6, SLC2A8, SLC2A9, SLC2A9-AS1, SLC30A1, SLC30A10, SLC30A2, SLC30A3, SLC30A4, SLC30A5, SLC30A6, SLC30A6-DT, SLC30A7, SLC30A9, SLC31A1,
SLC31A2, SLC33A1, SLC33A2, SLC34A1, SLC34A3, SLC35A1, SLC35A2, SLC35A3, SLC35A4, SLC35A5, SLC35B1, SLC35B2, SLC35B3, SLC35B4, SLC35C1, SLC35D1, SLC35D2, SLC35D4, SLC35E1, SLC35E2B, SLC35E3, SLC35E4, SLC35F1, SLC35F2, SLC35F3,
SLC35F5, SLC35G1, SLC35G2, SLC35H1, SLC36A1, SLC36A4, SLC37A1, SLC37A3, SLC37A4, SLC38A1, SLC38A10, SLC38A11, SLC38A12, SLC38A2, SLC38A2-AS1, SLC38A3, SLC38A4, SLC38A4-AS1, SLC38A5, SLC38A6, SLC38A7, SLC38A8, SLC38A9, SLC39A1, SLC39A10,
SLC39A11, SLC39A13, SLC39A14, SLC39A3, SLC39A4, SLC39A5, SLC39A6, SLC39A7, SLC39A8, SLC39A9, SLC3A1, SLC3A2, SLC40A1, SLC41A1, SLC41A2, SLC41A3, SLC41A3-AS1, SLC43A1, SLC43A2, SLC43A3, SLC44A1, SLC44A2, SLC44A4, SLC45A1, SLC45A4,
SLC46A1, SLC48A1, SLC49A3, SLC49A4, SLC4A1AP, SLC4A1APP2, SLC4A2, SLC4A3, SLC4A4, SLC4A5, SLC4A8, SLC4A8-AS1, SLC50A1, SLC51A, SLC52A2, SLC52A3, SLC5A1, SLC5A11, SLC5A3, SLC5A5, SLC5A6, SLC5A8, SLC5A9, SLC60A1, SLC60A2,
SLC60A2-DT, SLC61A1, SLC66A1, SLC66A2, SLC66A3, SLC67A1, SLC67A1-AS, SLC67A2, SLC68A1, SLC6A1, SLC6A13, SLC6A14, SLC6A15, SLC6A17, SLC6A20, SLC6A6, SLC6A8, SLC6A9, SLC71A1, SLC75A1, SLC7A1, SLC7A10, SLC7A11, SLC7A2, SLC7A5,
SLC7A6, SLC7A6OS, SLC7A7, SLC7A8, SLC7A9, SLC8A1, SLC8A2, SLC8B1, SLC9A1, SLC9A2, SLC9A3-OT1, SLC9A3P2, SLC9A5, SLC9A6, SLC9A8, SLC9B1, SLC9B2, SLC9C2, SLC9D1, SLCO1A2, SLCO2B1, SLCO3A1, SLCO4A1, SLCO4A1-AS1, SLCO4C1,
SLCO5A1, SLCO5A1-AS1, SLEAR, SLF1, SLF2, SLFN11, SLFN13, SLFNL1, SLFNL1-AS1, SLIRP, SLIRP-OT1, SLK, SLMAP, SLPI, SLTM, SLU7, SLX4, SLX4IP, SLX9, SMAD1, SMAD1-AS2, SMAD2, SMAD3, SMAD3-AS1, SMAD4,
SMAD5, SMAD6, SMAD7, SMAGP, SMAP1, SMAP2, SMARCA2, SMARCA4, SMARCA5, SMARCAD1, SMARCAD1-DT, SMARCAL1, SMARCB1, SMARCC1, SMARCC2, SMARCD1, SMARCD2, SMARCD3, SMARCE1, SMBD1P, SMC1A, SMC2, SMC3, SMC4, SMC5
